# prospore membrane

Organism: Aspergillus nidulans FGSC A4
Source: Gene Ontology annotations
Aspect: cellular component
Evidence codes: IBA biological aspect of ancestor; IEA electronic annotation

The prospore membrane is a double-membraned structure that extends from the cytoplasmic face of the spindle pole bodies to encompass the spindle pole bodies and the four nuclear lobes that are formed during meiosis. It helps isolate the meiotic nuclei from the cytoplasm during spore formation and serves as a foundation for the formation of the spore walls. An example of this component is found in Schizosaccharomyces pombe.

Genes annotated directly (4):
- ANIA_03148 (sporulation-specific 71 family protein): is active in, IBA
- ANIA_04248 (EI24 domain-containing protein): is active in, IBA
- ANIA_04636 (EI24 domain-containing protein): is active in, IBA
- ANIA_02707 (uncharacterized protein): located in, IEA

Genes annotated directly: is active in, IEA (6):
acnA ANIA_02224 ANIA_03594 ANIA_04724 ANIA_04997 myoA

Identifier: GO:0005628
Synonyms: ascospore-type prospore membrane; FSM
Parent terms: is a membrane; part of ascospore-type prospore
